# Idiopathic eosinophilic chronic pneumopathy

Organism: Homo sapiens
Source: Enrichr library Rare Diseases AutoRIF Gene Lists
Set type: genes associated with a disease
Resource: https://amp.pharm.mssm.edu/geneshot/

Genes (44):
- ACE (angiotensin I converting enzyme)
- ACR (acrosin)
- ADAM8 (ADAM metallopeptidase domain 8)
- AHR (aryl hydrocarbon receptor)
- AIP (AHR interacting HSP90 co-chaperone)
- BCR (BCR activator of RhoGEF and GTPase)
- BID (BH3 interacting domain death agonist)
- CCL11 (C-C motif chemokine ligand 11)
- CCL16 (C-C motif chemokine ligand 16)
- CCL17 (C-C motif chemokine ligand 17)
- CCL19 (C-C motif chemokine ligand 19)
- CCL21 (C-C motif chemokine ligand 21)
- CCL22 (C-C motif chemokine ligand 22)
- CCL4 (C-C motif chemokine ligand 4)
- CCL5 (C-C motif chemokine ligand 5)
- CCR7 (C-C motif chemokine receptor 7)
- CD1A (CD1a molecule)
- CD4 (CD4 molecule)
- CRP (C-reactive protein)
- CXCL10 (C-X-C motif chemokine ligand 10)
- DLD (dihydrolipoamide dehydrogenase)
- EBP (EBP cholestenol delta-isomerase)
- FEV (FEV transcription factor, ETS family member)
- FGFR1 (fibroblast growth factor receptor 1)
- FIP1L1 (factor interacting with PAPOLA and CPSF1)
- HBD (hemoglobin subunit delta)
- HGF (hepatocyte growth factor)
- HIRA (histone cell cycle regulator)
- HP (haptoglobin)
- IL10 (interleukin 10)
- IL13 (interleukin 13)
- IL17C (interleukin 17C)
- IL18 (interleukin 18)
- IL25 (interleukin 25)
- IL33 (interleukin 33)
- IL5 (interleukin 5)
- INS (insulin)
- MAL (mal, T cell differentiation protein (MAL blood group))
- MARS1 (methionyl-tRNA synthetase 1)
- PDGFRA (platelet derived growth factor receptor alpha)
- PDGFRB (platelet derived growth factor receptor beta)
- PPL (periplakin)
- RNASE3 (ribonuclease A family member 3)
- SCGB1A1 (secretoglobin family 1A member 1)
